Gene list: Disorders of the autonomic nervous system
Species: Homo sapiens
Database: Enrichr library PheWeb 2019
Set type: genes mapped to variants associated with a trait
Resource: http://pheweb.sph.umich.edu/

Genes (11):
AMOT, ANKFY1, DAOA, DNMBP, DPM1, DSEL, ELP4, FANCD2, METTL22, PLEKHG7, RASA3
